MFSD14CP (Homo sapiens): relations recorded in curated interaction databases

MFSD14CP interacts with RHBDD2 (IntAct/BioGRID) [PMID 32296183].